# HP_PRIMARY_HYPERPARATHYROIDISM

Organism: Homo sapiens
Source: MSigDB 2026.2.Hs, Human Phenotype Ontology

Primary hyperparathyroidism. A type of hyperparathyroidism caused by a primary abnormality of the parathyroid glands (e.g., adenoma, carcinoma, hyperplasia). Primary hyperparathyroidism is associated with hyercalcemia. [https://orcid.org/0000-0002-0736-9199]

Members (12):
- AP2S1 (adaptor related protein complex 2 subunit sigma 1)
- ARMC5 (armadillo repeat containing 5)
- CASR (calcium sensing receptor)
- CDC73 (cell division cycle 73)
- CDKN1B (cyclin dependent kinase inhibitor 1B)
- CDKN2B (cyclin dependent kinase inhibitor 2B)
- GCM2 (GCM transcription factor 2)
- GNA11 (G protein subunit alpha 11)
- GNAS (GNAS complex locus)
- KDM1A (lysine demethylase 1A)
- MEN1 (menin 1)
- YY1 (YY1 transcription factor)

Exact source: HP:0008200
